Organism: Homo sapiens
Source: Harmonizome dataset Pathway Commons Protein-Protein Interactions
Set type: interacting protein
Association: protein-protein associations from low-throughput or high-throughput protein-protein interaction data
Measurement: association by data aggregation

Genes (31):
CMC1, COA1, COA3, COX11, COX14, COX15, COX4I1, COX5A, COX6C, CYCS, DNAJB1, ECSIT, MAVS, NDUFAF1, NDUFC2, OCIAD2, OMA1, PNKD, RDH13, SFXN1, SFXN4, SLC25A11, SLC25A12, SLC25A3, SMIM20,
SURF1, TIMM21, TIMMDC1, TMEM177, TMEM223, TMEM70

Gene set: COX16
COX16 cytochrome c oxidase assembly homolog (S. cerevisiae).  (NCBI Entrez Gene Database, 51241)
Link: http://www.ncbi.nlm.nih.gov/gene/51241
